# phosphatidylinositol-3,4,5-trisphosphate 5-phosphatase activity

Organism: Rattus norvegicus
Source: Gene Ontology annotations
Aspect: molecular function
Evidence codes: EXP inferred from experiment; IBA biological aspect of ancestor; IEA electronic annotation; ISO sequence orthology; ISS sequence or structural similarity

1,2-diacyl-sn-glycero-3-phospho-(1D-myo-inositol-3,4,5-trisphosphate) + H2O = 1,2-diacyl-sn-glycero-3-phospho-(1D-myo-inositol-3,4-bisphosphate) + phosphate.

Genes annotated directly (10):
- Fig4 (FIG4 phosphoinositide 5-phosphatase): enables, ISO
- Inpp5d (inositol polyphosphate-5-phosphatase D): enables, EXP PMID:8910587; IEA; ISO
- Inpp5e (inositol polyphosphate-5-phosphatase E): enables, IEA; ISS; ISO
- Inpp5j (inositol polyphosphate-5-phosphatase J): enables, IBA; ISO
- Inpp5k (inositol polyphosphate-5-phosphatase K): enables, IEA; IBA; ISO
- Inppl1 (inositol polyphosphate phosphatase-like 1): enables, EXP PMID:11238900; IEA; ISO
- Ocrl (OCRL, inositol polyphosphate-5-phosphatase): enables, IEA; ISS; ISO
- Ptprq (protein tyrosine phosphatase, receptor type, Q): enables, IEA
- Synj1 (synaptojanin 1): enables, IEA; ISO
- Synj2 (synaptojanin 2): enables, ISS; IEA; ISO

Identifier: GO:0034485
Parent terms: is a phosphatidylinositol trisphosphate phosphatase activity; is a phosphatidylinositol phosphate 5-phosphatase activity
